# protein linear polyubiquitination

Organism: Rattus norvegicus
Source: Gene Ontology annotations
Aspect: biological process
Evidence codes: IBA biological aspect of ancestor; IEA electronic annotation; ISO sequence orthology; ISS sequence or structural similarity

A protein ubiquitination process in which a linear polymer of ubiquitin, formed by the amino-terminal methionine (M1) of one ubiquitin molecule and by the carboxy-terminal glycine (G76) of the next, is added to a protein.

Genes annotated directly (3):
- Rbck1 (RANBP2-type and C3HC4-type zinc finger containing 1): involved in, ISS; ISO
- Rnf31 (ring finger protein 31): involved in, IBA; IEA; ISO
- Sharpin (SHANK-associated RH domain interactor): involved in, ISS; ISO

Identifier: GO:0097039
Parent terms: is a protein polyubiquitination
